Disease: buphthalmos
Species: Saccharomyces cerevisiae S288C
Database: Alliance of Genome Resources disease annotations
Description: A hydrophthalmos characterized by early onset glaucoma in one or both eyes with elevated intraocular pressure, increased corneal diameter, and swelling of the globe and has symptom early vision loss, photophobia, blepharospasm, tearing, increased corneal diameter, increased corneal thickness, and enlarged globe. Buphthalmos is caused by severe congenital defects of the trabecular meshwork and anterior chamber angle that block aqueous outflow and raises intraocular pressure, leading to optic nerve atrophy and early vision loss.
Identifier: DOID:11211
Synonyms: GLAUCOMA 3A; GLC3; GLC3A; primary congenital glaucoma 3, A; primary congenital glaucoma 3A; simple buphthalmos
Parent terms: is a primary congenital glaucoma; is a hydrophthalmos
Evidence codes: IEA electronic annotation

Associated genes (1):
- FKH1 (forkhead family transcription factor FKH1): implicated via orthology, IEA based on Foxc1 (Mmu)
